ZNF554 (zinc finger protein 554)
Homo sapiens, ChEA3 tissue library, brain

Content: genes co-expressed with the factor in samples of this tissue

Co-expressed genes (300):
IKZF3, PDE6A, TRIM72, CA5A, KCNK6, NIBAN3, TNFRSF9, RP11-307A17.2, TOGARAM2, KLRD1, HCAR1, TCF23, PKD1L2, GALR1, KIR3DX1, SPN, HNRNPA1P54, C5AR2, ZC3H11D, C4orf36, F2RL3, KCNE4, RP11-286N22.8, TRIM73, ZNF556,
SACK1F, RDH16, RP11-386I23.1, GGT6, FBXO48, CABP4, AC073065.3, ZBTB8B, CHST12, MEFV, ZNF793, MYLK3, OLA1P3, RP5-1000K24.2, CYSLTR1, SHISAL2A, ZC3H12D, USHBP1, TMEM236, REXO1L1P, SLC9A4, FCAR, ZNF26, NCMAP, TSLIG3C,
CYB5R5, CASP10, RP11-10O17.1, NANOG, AMD1P4, MPV17L, RP11-15G8.1, GSDMA, ZNF969P, CLN3, CTCFL, IL12RB1, PARP15, SLC30A2, TCAF2, PRRG4, RPS6KA5, CFAP69, TLCD2, SEC14L6, CRACR2A, SLC25A45, CYP1A2, AL365202.1, ZNF665,
GABPB2, SLC35A3, PTPN7, HTN1, KCNA7, SH2D3A, GSG1, EYS, AC156455.2, POLR2J3, CFAP107, SLC25A16, CNKSR3, MRPS17P1, FUT2, ZNF774, ASB3, AP1S3, SPATA6L, OPRD1, KYNU, TOR1AIP2, SIGLEC10, HINFP, C2orf81,
SAG, TMPRSS4, CCDC125, MDM4, ACSM2B, LDHAL6CP, ACKR2, CA5B, CA6, CIROZ, CTRC, CD3G, ZNF383, CRX, MR1, NPFFR1, PGBD4, NUGGC, TMEM212, ORC6, HERC2P8, HERC2P5, ZBTB8A, WFDC1, GTF2IP7,
RP11-153M7.3, NMNAT1, CTC-281F24.3, PTGIR, RP1-76C18.1, TRIM38, ARHGAP15, UGT2A1, LRRC74B, ALPK1, CCDC122, TMEM192, SCIN, ZNF891, MEIOC, KLHL6, RP11-169L17.3, DELEC1, RP1-217P22.2, RP11-749H20.3, CYP3A5, SLC14A2, C2CD3, ADGRE2, RNF125,
TSPAN10, PTBP2, XKR5, WTIP, FFAR4, STMND1, NUPR1, MORN3, ACSM2A, SLC7A9, CCDC200, CTD-2554C21.2, ZNF716, MARCKSL1P2, CFAP221, ALG14, RASEF, LINC02898, LRRC57, ZNF506, GBP4, HRG, XPNPEP3, C6orf132, UGT1A1,
RP11-153I24.5, AGO3, SLC15A1, PDE4C, FRG1HP, HELB, ZNG1C, ACOT11, CCDC38, RP11-568K15.1, CCL28, ADH4, GCNT3, AC016712.1, ZNF713, HSD17B2, EFCAB3, SERPINA10, WDPCP, KLRK1, SIGLEC11, SLC22A25, TMPRSS11B, RP11-551L14.4, TMEM182,
CTD-2521M24.4, SPRYD4, CTD-2311M21.2, IYD, PXMP4, GCSAML, TMEM154, MYCBPAP, TMEM45B, BCAS4, MLANA, ANKS4B, PRR23C, RP11-515E23.1, CFAP97D1, GYG2P1, AP4S1, CASP14, LRMDA, GFI1B, TAF8, MYOM3, ALG11, C1orf167, ADGRF1,
ADGRD2, PCDHB1, ZNF670-ZNF695, ANKLE1, ATP8B3, ANKRD10, SLFN12L, G6PC1, SFTPB, SYNE3, CDH17, SLC19A3, SLC5A5, IQANK1, RP11-455G16.1, PTGR3, CCDC163, TNFAIP8, KCNE1, AP002962.1, TRA2A, TRAPPC3L, CEACAM1, ZNF101, IDO2,
CNGB1, HAMP, NOS1, LGSN, SPIB, PPP5D1P, TMEM68, DAAM1, RP11-484L7.2, TPH2, PLA2G2C, GIPR, MDS2, CLNK, LRRC2, SULT2A1, PLA2G7, MOGAT3, OR7D2, PIGR, RP11-453N18.1, ZNF557, SULT1B1, GUSBP3, ACER1,
RP11-229P13.2, KCNMB1, TBC1D32, OPHN1, PYHIN1, METTL21A, GADL1, INTS6, KLHL33, ZNF785, ITK, C4BPB, BEND2, ZNF8, AICDA, ZNF674, SLC22A11, FAM221A, CSPG4P12, CATSPERB, AKR1B15, SLC27A5, KLK11, APOC1P1, MZB1
